Organism: Homo sapiens
Source: Enrichr library DisGeNET
Set type: genes associated with a disease
Resource: https://www.disgenet.org

Genes (28):
ACTA1, BCL2, COIL, DES, DYNC1H1, ERCC2, ERCC3, GTF2H1, GTF2H2, GTF2H3, GTF2H4, GTF2H5, GUSBP1, IGFALS, IGHMBP2, LOC100653061, NAIP, SCO2, SMA4, SMN1, SMN2, SNRPN, SNURF, SOD1, STMN1,
TBCD, UBA1, VPS54

Gene list: HMN (Hereditary Motor Neuropathy) Proximal Type I
